Organism: Danio rerio
Source: Alliance of Genome Resources disease annotations
Evidence codes: IEA electronic annotation

Associated genes (1):
- kcnj13 (potassium inwardly rectifying channel subfamily J member 13): implicated via orthology, IEA based on KCNJ13 (Hsa)

Disease: Leber congenital amaurosis 16
A Leber congenital amaurosis that has material basis in mutation in the KCNJ13 gene on chromosome 2q37.
Identifier: DOID:0110118
Synonyms: LCA16
Parent terms: is a autosomal recessive disease; is a Leber congenital amaurosis
